GOBP_NEGATIVE_REGULATION_OF_DOPAMINE_RECEPTOR_SIGNALING_PATHWAY
Mus musculus, MSigDB 2026.2.Mm, GO biological process

negative regulation of dopamine receptor signaling pathway

Exact source: GO:0060160

Members (6):
Drd2, Drd3, Palm, Prkca, Prkcb, Rgs4
